Organism: Mus musculus
Source: miEAA, miRPathDB GO Biological process mature

microRNAs (6):
mmu-miR-466o-5p, mmu-miR-466c-5p, mmu-miR-33-5p, mmu-miR-466b-5p, mmu-miR-1306-5p, mmu-miR-142a-5p

microRNA set: positive regulation of stress-activated MAPK cascade
